# Las1 complex

Organism: Schizosaccharomyces pombe
Source: Gene Ontology annotations
Aspect: cellular component
Evidence codes: IEA electronic annotation; ISO sequence orthology

A four subunit complex, that comprises all the necessary RNA processing enzymes (endonuclease, polynucleotide kinase, and exonuclease) to mediate 'cistronic rRNA transcript ITS2 (internal transcribed spacer) cleavage' (GO:0000448).

Genes annotated directly (4):
- din1 (RNA NAD-cap (NAD-forming) hydrolase/RNA pyrophosphohydrolase Din1): part of, ISO
- dhp1 (5'-3' exoribonuclease Dhp1): part of, ISO
- las1 (rixosome complex/ Las1 complex endonuclease Las1): part of, IEA; ISO
- grc3 (polynucleotide kinase Grc3): part of, ISO

Identifier: GO:0090730
Parent terms: is a endoribonuclease complex; is a protein kinase complex; is a exoribonuclease complex; part of cytosol
